Organism: Danio rerio
Source: singleCellBase
Tissue: Gut

Markers, PMID 30446505 (2):
cd3z, trac

Cell type: T cells, Gut
Papers: Single-cell transcriptional analysis reveals ILC-like cells in zebrafish
